Disease: Drug- or toxin-induced pulmonary arterial hypertension
Species: Homo sapiens
Database: Orphanet rare diseases and associated genes
Description: Drug- or toxin-induced pulmonary arterial hypertension (PAH) is a form of pulmonary arterial hypertension (PAH) secondary to the exposition to drugs. Drug- or toxin-induced PAH is characterized by elevated pulmonary arterial resistance leading to right heart failure. Drug or toxin induced PAH is progressive and potentially fatal.
Identifier: ORPHA:275786
Parent terms: is a Pulmonary arterial hypertension

Associated genes (1):
- BMPR2 (bone morphogenetic protein receptor type 2): major susceptibility factor, PMID:22523367
